# monovalent inorganic cation transport (GO:0015672)

Organism: Caenorhabditis elegans
Source: WormEnrichr library GO Biological Process 2018
Set type: genes annotated to a Gene Ontology biological process

Genes (23):
vha-2 acd-1 kqt-1 slc-9B.1 F41E7.2 twk-18 pept-3 vha-10 egl-2 slo-2 flr-1 slc-9B.2 kcc-1 vha-1 vha-12 kvs-1 eat-6 exp-1 slo-1 kcc-2 kqt-3 nhx-9 sup-9
